Organism: Homo sapiens
Source: Human Phenotype Ontology gene annotations

Genes with this phenotype in their diseases (1):
- SERPINE1 (serpin family E member 1): Congenital plasminogen activator inhibitor type 1 deficiency (ORPHA:465, very frequent)

Phenotype: Reduced plasminogen activator inhibitor 1 activity
Reduced activity of plasminogen activator inhibitor 1. This protein down-regulates fibrinolysis in the circulation by inhibiting the two major plasminogen activators: tissue-plasminogen activator and urokinase-plasminogen activator.
Identifier: HP:0040248
Parent terms: is a Abnormal circulating plasminogen activator inhibitor 1 activity
